# ZBTB10 (zinc finger and BTB domain containing 10)

Organism: Homo sapiens
Source: ChEA3 tissue library, upper GI
Content: genes co-expressed with the factor in samples of this tissue

Co-expressed genes (300):
TENM1, PCDHGA1, MXD4, RSPH9, SLAIN1, RPL37P2, ARRDC3, RP11-454H13.1, ZNF534, GFM2, RP11-365H23.1, RPL34P21, RP11-444E17.6, RP11-106M7.4, BKGD, CHCHD1, PHB1P4, AKAP7, CH17-53B9.2, NUTF2P6, EEF1E1-BLOC1S5, IPO7P2, WLS, BMS1P15, HUS1B,
ATRNL1, PHF14, RP5-1136G2.1, SGCD, AC009965.1, ASPRV1, RP1-182O16.1, SNURF, SPDYE20P, AC097523.1, PPP1R9A, RUFY2, CTB-47B8.1, ZFHX2, RP11-136C24.1, ADAMTS8, AP000620.1, CTD-3193K9.1, SNRPGP8, TMSB4XP2, RPL9P5, WDR83, SNRPCP9, SMTNL2, GAB1,
SNX7, RPL7P44, BRCA2, RPL35AP35, DENND2A, RP11-467M13.3, CTD-3035D6.1, ETNK1, EIF1B, RP11-317G22.2, SMYD3, SNRPCP8, PBX1, PCDH8, MRPS17P1, MSANTD3-TMEFF1, C11orf16, DUTP8, SLC2A12, PRR32, H2BC27P, ZNF595, GMNN, NMD3P1, DCHS2,
CTD-2192J16.15, ZNF300, RP11-462B18.1, CFAP161, MAP7D3, RP11-200A13.2, MON2, AC026271.5, ETAA1, METTL6, KB-1683C8.1, PCDHGC3, PCDHB18P, RGS7BP, LONRF2, ADAMTS2, SLC7A2, SH3BGRL, CA5BP1, PITPNC1, KLHL4, CCDC136, EPOR, GCNT1, CTC-451P13.1,
TRIM13, RPS27AP2, TLE1P1, TOR1AIP1, CLXN, CCDC74BP1, SOST, FREM1, RPL35P3, RP11-229A12.2, TRNAU1AP, RPL23AP23, FEM1C, TMTC2, SEPSECS, PEG3, RPS5P2, GABPA, PBX3, IL17RD, ACOX3, THUMPD2, CAPSL, RHOH, PSMA2P3,
BTF3P4, TET1, TBCA, FOXF1, SERTAD2, HTR5BP, RP11-336N8.3, STYXL2, RP11-570G20.1, FAM229B, DDX52, ULK4P1, AP000721.4, CYB5R2, PHF21A, LRP6, TTC6, SMAD5, NRXN1, CXCR5, RPS3A, MAP1A, DYNC2H1, MAGIX, FAM76B,
SLC8A1, GPC4, PELO, OTUD1, DMXL2, RPL35P5, LRRC31, RFX3, FBN2, AKAP9, RPS12P27, SLC45A1, RAB9A, ANKDD1B, TXNDC15, VCAN, RP11-349N19.2, FOXJ1, SYT5, IFT80, FAM47E, PTBP2, LRRC10B, SPAG8, RPS27A,
FGD1, SINHCAFP1, ZNF44, MEIS1, LRRN1, SULF1, KLHL23, EPS15, PHIP, DNALI1, TRIM24, HNF4G, CLEC4D, MRPL54, RP3-423B22.5, ANKRD17, VSTM2B, EFNB3, CIMIP1, PRPH2, EPB41L4B, ZNF704, ZC3H13, SLC9A6, RTL8C,
ZDBF2, TSPAN12, DRC7, AL928654.7, PLAC8, CHRD, CIMIP2A, DNAI1, TMEM126A, ENPP4, NAALADL1, MAPRE2, RPL7AP71, RP11-463O9.1, CPHL1P, RP11-288G3.3, AC098614.1, RP11-118B18.3, CHD6, ADD3, ZIK1, RPL15P2, GFRA1, GOLGA8Q, NFKBIL1,
ICA1L, PRODH, HNF1B, RP11-264F23.1, CYCSP4, ZNF772, FOXH1, ZNF254, GOLGA8T, CCDC190, STEAP1B, RP11-490K7.4, DNAH9, MAU2, RGS22, RP11-437B10.1, GPR88, CSTF2T, RP11-139K1.2, RP11-757C15.4, MMP16, CADM4, CDC73, MVB12A, BAAT,
RPS18P9, CEPT1, TBCB, SFMBT2, THSD7A, TSPAN3, ATAD2B, TMEM35A, CENATAC, FNDC5, TMEM263, EIF2S3B, CFAP96, TAS2R18P, RPS3AP26, C22orf15, ZKSCAN8, ZNF90P1, RPL21P11, UQCRFS1, MMP28, NR3C2, CDK6, ADGRD1, RPS3AP22,
DCTN3, SNX24, C8orf76, WI2-1896O14.1, ARL6, ZNF264, TAF7, TIMP2, PTGR3, FBXO8, KIDINS220, BPTF, KMT2E, TAFA1, RP11-574M7.2, B3GALNT1, GRAPL, PTTG2, RP11-680H20.1, ZSCAN1, TIGD7, RPL23AP57, CHST13, NPHP1, PDLIM3
